Subcutaneous lipoma
Homo sapiens, Enrichr library DisGeNET

Set type: genes associated with a disease
Resource: https://www.disgenet.org

Genes (9):
AKT1, CDKN1A, CDKN1B, CDKN2B, CDKN2C, FGFR1, MEN1, PIK3CA, PTEN
